Organism: Homo sapiens
Source: Harmonizome dataset GO Biological Process Annotations 2023
Set type: biological process
Association: gene-biological process associations from curated gene annotations
Measurement: association by literature curation

Genes (26):
ERVW-1 SIX4 DOCK1 JAM2 SKI ADAMTS5 KCNH1 TMEM182 IGF1 MYOD1 SORT1 CACNA1H LOC101929726 NOS1 KLHL40 MEF2C ADGRB3 PLD3 ADAMTS15 DOCK5 ITGB1 MYMK MYEF2 ERVFRD-1 DOCK2
ADAM12

Gene list: myotube differentiation
The process in which a relatively unspecialized cell acquires specialized features of a myotube cell. Myotube differentiation starts with myoblast fusion and the appearance of specific cell markers (this is the cell development step). Then individual myotubes can fuse to form bigger myotubes and start to contract. Myotubes are multinucleated cells that are formed when proliferating myoblasts exit the cell cycle, differentiate and fuse. (Gene Ontology, GO_0014902)
Link: http://amigo.geneontology.org/amigo/term/GO_0014902
